Organism: Xenopus laevis
Source: Gene Ontology annotations
Aspect: molecular function
Evidence codes: IEA electronic annotation; ISS sequence or structural similarity

Genes annotated directly (1):
- usb1.L (U6 snRNA biogenesis phosphodiesterase 1 L homeolog): enables, ISS; IEA

GO term: poly(U)-specific exoribonuclease activity, producing 3' uridine cyclic phosphate ends
Catalysis of the reaction: a 3'-end uridylyl-uridine-RNA = a 3'-end 2',3'-cyclophospho-uridine-RNA + uridine.
Identifier: GO:1990838
Parent terms: is a 3'-5'-RNA exonuclease activity
